Organism: Homo sapiens
Source: Harmonizome dataset HuGE Navigator Gene-Phenotype Associations
Set type: phenotype
Association: gene-phenotype associations by automated GWAS curation
Measurement: genetic association by text-mining

Genes (15):
SMARCE1, SMARCA2, WNK1, GJB3, PAFAH1B1, LORICRIN, ARID1A, TBX5, SMARCB1, GJB4, ARID1B, NKX2-5, MBD5, SMARCA4, HNRNPU

Set: Hand Deformities, Congenital
